Organism: Saccharomyces cerevisiae S288C
Source: Gene Ontology annotations
Aspect: biological process
Evidence codes: IBA biological aspect of ancestor

Genes annotated directly (1):
- RIM2 (Rim2p): involved in, IBA

GO term: pyrimidine nucleotide import into mitochondrion
The process in which a pyrimidine nucleotide is transported across the mitochondrial inner membrane, into the mitochondrial matrix.
Identifier: GO:1990519
Synonyms: mitochondrial pyrimidine nucleotide import
Parent terms: is a pyrimidine nucleotide transport; is a pyrimidine-containing compound transmembrane transport; is a nucleotide transmembrane transport
